Gene set: umbilical smooth muscle
Species: Homo sapiens
Database: Harmonizome dataset TISSUES Text-mining Tissue Protein Expression Evidence Scores
Set type: tissue
Association: protein-tissue associations from automated text-mining of biomedical literature
Measurement: association by text-mining

Genes (12):
PTAFR ETV4 OLR1 HRH1 IRF6 SCARB2 CD36 GUCY2C NPR1 SCARB1 CREB1 CD68
